# hereditary sensory and autonomic neuropathy type 8

Organism: Rattus norvegicus
Source: Rat Genome Database disease ontology annotations
Evidence codes: ISO sequence orthology

A hereditary sensory and autonomic neuropathy characterized by congenital insensitivity to pain and decreased sweating and tear production that has material basis in homozygous mutation in the PRDM12 gene on chromosome 9q34.

Genes annotated directly (1):
- Prdm12 (PR/SET domain 12): ISO from OMIM; ISO from ClinVar PMID:25741868

Identifier: DOID:0070153
Synonyms: CONGENITAL INSENSITIVITY TO PAIN-HYPOHIDROSIS SYNDROME; hereditary sensory and autonomic neuropathy, type VIII; HSAN8; HSAN VIII; PRDM12-RELATED CONDITION
Parent terms: is a hereditary sensory and autonomic neuropathy; is a autosomal recessive disease; is a Congenital Pain Insensitivity
